Organism: Mus musculus
Source: MSigDB 2026.2.Mm, GO molecular function

Members (75):
- Nsun4 (NOL1/NOP2/Sun domain family, member 4)
- Rpl37a (ribosomal protein L37a)
- Rpf2 (ribosome production factor 2 homolog)
- Ptcd1 (pentatricopeptide repeat domain 1)
- Nop53 (NOP53 ribosome biogenesis factor)
- Brix1 (BRX1, biogenesis of ribosomes)
- Mrpl18 (mitochondrial ribosomal protein L18)
- Rpf1 (ribosome production factor 1 homolog)
- Rpl19 (ribosomal protein L19)
- Mterf4 (mitochondrial transcription termination factor 4)
- Hmgb1 (high mobility group box 1)
- Rpl17 (ribosomal protein L17)
- Rpl23 (ribosomal protein L23)
- Utp23 (UTP23 small subunit processome component)
- Rrs1 (ribosome biogenesis regulator 1)
- Rps13 (ribosomal protein S13)
- Mrps18c (mitochondrial ribosomal protein S18C)
- Mrps18a (mitochondrial ribosomal protein S18A)
- Utp25 (UTP25 small subunit processome component)
- Ppan (peter pan homolog)
- Rps9 (ribosomal protein S9)
- Mtg2 (mitochondrial ribosome associated GTPase 2)
- Nol12 (nucleolar protein 12)
- Ptcd3 (pentatricopeptide repeat domain 3)
- Cirbp (cold inducible RNA binding protein)
- Tlr13 (toll-like receptor 13)
- Mrpl20 (mitochondrial ribosomal protein L20)
- Mdm2 (MDM2 proto-oncogene)
- Rps5 (ribosomal protein S5)
- Cavin1 (caveolae associated 1)
- Rplp0 (ribosomal protein lateral stalk subunit P0)
- Rbfa (ribosome binding factor A)
- Fastkd2 (FAST kinase domains 2)
- Rnasel (ribonuclease L (2', 5'-oligoisoadenylate synthetase-dependent))
- Rpl8 (ribosomal protein L8)
- Ngrn (neugrin, neurite outgrowth associated)
- Imp4 (IMP4, U3 small nucleolar ribonucleoprotein)
- Rpl11 (ribosomal protein L11)
- Emg1 (EMG1 N1-specific pseudouridine methyltransferase)
- Rcc1l (reculator of chromosome condensation 1 like)
- Mrps27 (mitochondrial ribosomal protein S27)
- Rpl6 (ribosomal protein L6)
- Rpusd4 (RNA pseudouridylate synthase domain containing 4)
- Ddx28 (DEAD box helicase 28)
- Ncl
- Mrps7 (mitchondrial ribosomal protein S7)
- Rpl4 (ribosomal protein L4)
- Eef2 (eukaryotic translation elongation factor 2)
- Tst (thiosulfate sulfurtransferase, mitochondrial)
- Ddx21 (DExD box helicase 21)
- Gtf3a (general transcription factor III A)
- Rpl5 (ribosomal protein L5)
- Bop1 (block of proliferation 1)
- Map3k20 (mitogen-activated protein kinase kinase kinase 20)
- Mrps6 (mitochondrial ribosomal protein S6)
- Pes1 (pescadillo ribosomal biogenesis factor 1)
- Lipe (lipase E, hormone sensitive type)
- Rpl9 (ribosomal protein L9)
- Taco1 (translational activator of mitochondrially encoded cytochrome c oxidase I)
- Rpl23a (ribosomal protein L23A)
- Eri1 (exoribonuclease 1)
- Fastkd5 (FAST kinase domains 5)
- Gtpbp10 (GTP-binding protein 10 (putative))
- Ddx55 (DEAD box helicase 55)
- Npm1 (nucleophosmin 1)
- Sbds (SBDS ribosome maturation factor)
- Mrpl11 (mitochondrial ribosomal protein L11)
- Imp3 (IMP3, U3 small nucleolar ribonucleoprotein)
- Mrpl16 (mitochondrial ribosomal protein L16)
- Rpl12 (ribosomal protein L12)
- Rps3 (ribosomal protein S3)
- Rpl3 (ribosomal protein L3)
- Snord87 (small nucleolar RNA, C/D box 87)
- Eral1 (Era like 12S mitochondrial rRNA chaperone 1)
- Rpl7 (ribosomal protein L7)

Gene list: GOMF_RRNA_BINDING
rRNA binding
Exact source: GO:0019843
